GO term: monocyte aggregation
Species: Macaca mulatta
Database: Gene Ontology annotations
Description: The adhesion of one monocyte to one or more other monocytes via adhesion molecules.
Identifier: GO:0070487
Synonyms: mononuclear phagocyte aggregation
Parent terms: is a leukocyte aggregation
Aspect: biological process
Evidence codes: IEA electronic annotation

Genes annotated directly (3):
- BMP7 (bone morphogenetic protein 7): involved in, IEA
- CD44 (CD44 molecule): involved in, IEA
- IL1B (interleukin 1 beta): involved in, IEA
